Organism: Homo sapiens
Source: Harmonizome dataset Pathway Commons Protein-Protein Interactions
Set type: interacting protein
Association: protein-protein associations from low-throughput or high-throughput protein-protein interaction data
Measurement: association by data aggregation

Genes (1177):
MTHFD1L, MAP1B, SRSF7, RCN1, SCCPDH, PDIA4, DNAJA3, GART, RASSF1, MED15, PRKCA, ILF2, RPL35A, UPF1, GOLGB1, HNRNPC, GNPAT, TGS1, KRT14, SRSF9, PTP4A3, FDFT1, SRRT, C1QBP, RCOR2,
RPL5, HM13, MARK4, ACTN4, AHNAK, WRNIP1, MAP1A, NME1, PSMD6, GYS1, EIF4A1, ATG4B, SMARCC1, SLC25A3, RPL22, HSPA6, CTPS1, IDH3A, AP2A1, EMD, SUGT1, NPEPPS, CHTOP, PSMC1, BCLAF1,
KRT18, RRP1, CLTC, PSMA3, ATP5F1B, RPL12, NUP37, SYNE2, SIK2, TRIP13, RPL8, PHB1, MLF2, ANXA1, OBI1, CRYAB, HACL2, S100A9, CALM1, ETV3, CSTB, H2BC21, IDH3G, EPHX1, NSMAF,
ZFR, LRRC47, PYCR2, POLR2L, CLTCL1, KEAP1, CAMK1D, RPS23, RNH1, PTOV1, PSMD4, DDX39B, EME1, VAC14, SCAMP3, FBXO22, IQCB1, SLC25A42, RAB6A, RPL24, PLEC, PGRMC1, RANBP2, MED24, SRSF3,
RPL15, CEP170, SRSF1, GDPD1, CUL1, EPPK1, NAP1L1, TARDBP, PSMC2, GNL3, MED25, SPR, KRT4, NUP98, SYK, MED21, NUP85, IARS1, UTP18, GMDS, NCOA5, TTC27, RAB7A, TGM3, MED19,
LRPPRC, PLK1, PRDX2, TRMT1L, MTX1, RPS3A, KYAT3, GABARAP, RAB4A, CAVIN1, PPP4C, SPTLC2, DHRS7B, NCOR2, AGO3, RPL27, FLG2, SNRNP70, SMC2, STRBP, RAE1, KLHL12, NUP214, MAT2A, ACACA,
CLN3, NDUFA8, RPS6KA6, MED7, TRA2A, CCDC47, PPP6R1, DDX1, SF3B4, CPT1A, RPL30, SUCLA2, CLCC1, MED31, IPO8, POM121, GEMIN2, RPN2, PKN2, ANKRD13A, RPL18, DYNC1LI2, KHDRBS1, ENO1, DYNLL1,
CALR, STK4, NEK9, PSMA1, UBA52, MAP1LC3A, CSNK2A1, COPS6, ILF3, H4C6, NOL8, DYNC1LI1, SPTAN1, COG8, RPS2, MTAP, SNRPD2, ADNP, S100A8, STXBP3, H2AC4, CHD4, SNRNP200, RUVBL1, PSMC6,
POLR2I, NDUFS2, HDAC6, RANGAP1, ATP5PB, MDN1, NUP210, KRT77, TOP1, HRNR, KRT7, SQOR, ETFA, GRWD1, PSMD1, GSK3B, UBB, UTP14A, SNRPC, DLST, FLNA, MED22, ACOT8, RDH11, RBM22,
TULP3, CHTF18, SAMHD1, SRP14, CAD, SLC25A5, RPL23, AUP1, SDHA, PTBP1, ACTA2, SNRPF, PDCD6IP, WDR36, OAT, HSPA5, H1-10, RASSF5, CIAO1, LAMB2, CANX, AFG3L2, GAPDH, KRT19, SRSF2,
RAD23B, CYP2C8, RPL13, RBBP6, IQSEC1, TMEM161A, ATP5MF, COIL, NOC4L, C18orf32, MRE11, MSH2, FLII, FUBP1, PLOD3, ATP5PO, ELL2, TTN, MTHFD1, TNPO1, MARK3, IPO4, NSDHL, RPS13, IQGAP3,
PRRC2A, IGF2BP1, ZCCHC10, MYO9B, KDM1A, ATP5F1C, KRT16, TECR, XPO1, HSPA8, RPSA, TUBB4B, SLC25A10, DNAJC13, DHX8, EIF3A, POLD1, HSD17B4, TOP2A, NCLN, CUL4A, MMS19, DDX31, SERBP1, TMX1,
KRT6A, CCT5, SQSTM1, ACSL3, PDXK, VIM, IPO7, ALB, SNRPN, PDIA6, SNW1, RBM14, ARFGEF2, XAB2, CLPB, SCFD1, CAMKK2, SHOC2, PSMD12, PRPF38B, HADHA, CAMK2D, EEF1A2, ZBTB9, GAK,
ACTBL2, EIF3H, DDX21, RPL4, XRCC5, ENO2, EXOSC2, DOCK7, ZNF121, SNRPD1, TTF2, SMN2, YAE1, MED17, AAAS, DDB1, TNK2, HNRNPH2, NOP56, MATR3, MED16, COPS2, HUWE1, NUP50, NIPSNAP2,
SKP1, PRKDC, LARP1, H2BC13, EWSR1, RFC2, KRT1, TCF3, PPP1CC, PRMT1, ANXA2, KRT27, MELK, SPTLC1, GSK3A, TAF15, SIRT7, ATG2B, LSM2, F8, TRIM41, SLX1B, TUBA3C, LMNA, MED10,
HNRNPA1, FBXW7, HNRNPAB, CCT7, NPM1, PSMA7, CAPRIN1, HCFC1, COPB2, GEMIN7, POLR2G, DPM1, DDR1, PSMD13, RBMXL2, IKZF1, TXN, AFF4, PDCD6, RPS29, PNN, CDK8, STXBP2, HMGB1, RPL7A,
ATG4A, DLD, RPS6KA3, GMPS, FANCD2, PCMT1, LYZ, FKBP10, FUS, MTDH, GPS1, CCT6A, RNGTT, RPS16, ELP1, ARL1, HNRNPD, ALDH18A1, SRSF10, KARS1, LUC7L3, MARS1, IK, HNRNPM, HASPIN,
ARG1, CALCOCO2, GCN1, SMC3, EIF3L, OSBPL8, TUBA4A, DNAJB12, CFL1, MYH9, SEC23A, RARS1, SF3B3, PSME4, RPS3, TRAP1, SSBP1, NOMO1, CPSF6, XRN1, TFRC, TM9SF4, PARP2, PUF60, ELAVL1,
TPR, DNAJA2, TRIM21, PPA1, ATP1B3, TANK, GABARAPL2, PPP4R2, STAU1, SGPL1, SRPK1, SNRPB, CAMK2G, MUS81, COXFA4, PIM1, ETV5, COPS5, CYP51A1, IDS, MAX, PGAM5, SMARCC2, RPS28, SRP68,
CYC1, MYO5C, DSC1, LPCAT1, FAF2, PPIG, NUP43, NDUFA5, CYB5R3, GRB2, HNRNPUL1, ARF4, ATP5F1A, PTPN1, GLUD1, MED26, GEMIN4, TRRAP, CLPTM1, YWHAE, GEMIN6, NUP205, POLR2D, XRCC6, RPS24,
TBK1, NUP42, NUP155, HNRNPDL, XPO5, RPL10, PHGDH, NUCLEOLIN, SEC61A1, PDPK1, RPLP0, EIF3E, NQO2, MCM7, ACIN1, HDAC1, RAI14, TCP1, HSP90B1, TMED9, MED9, ACOX1, COMT, EIF4G1, ERH,
TBKBP1, XPOT, MLEC, HLA-C, MRPS14, DAP3, POLR1E, FBXW8, PSMA5, PSMA6, NAT10, PURA, SLIT2, PKN1, PTK2B, KRT84, TUBB, GPRC5A, TUBA1C, LMBR1, PDCD11, NLRX1, MED23, RPP30, AGPS,
KRT75, DNALI1, PEF1, ZNF281, AKAP8L, RAB14, SIK3, CDK1, NUP93, CMSS1, PRKCD, GCFC2, AURKA, MAP1S, RBM39, ZCCHC8, RPL3, PRKAR2A, PPP6R3, PLOD1, RFC5, PRP4K, IQGAP2, RAB5C, ANAPC1,
DCD, MAPK14, PPP6C, RIF1, JUP, EEF1D, MYO9A, SNRPD3, TIMM17B, SLC25A12, DAZAP1, DNAJC10, TBC1D15, PSMD3, AP2B1, CERS1, WDR77, CSTF1, HNRNPA0, RPL13A, STT3A, TNIK, EEF1A1, RAB8A, SLX4IP,
TNRC6B, RBM3, HNRNPA2B1, GOLGA2, UBTF, YWHAQ, GPAT4, PRKCSH, POFUT2, DDX17, ACTB, SNRPG, MYL6, AHCTF1, RBM12B, GCDH, HNRNPUL2, MED1, TP53BP1, PRPF39, HACD3, PABPC4, PNKP, MIF, SET,
HSD17B12, DSG1, DIMT1, HADHB, MAP4, MARK2, FLNB, HNRNPU, ERCC1, SON, RPL27A, RPAP2, XRN2, MAPKAP1, SLIRP, AHCY, FAM120A, SRP9, AZI2, RPL17, RBM28, TNK1, KRT9, HNRNPR, SLC25A13,
SEC24B, RPS27, SMC1A, KHSRP, PRKAG1, UBE2L3, CHD9, APOBEC3B, PSMB2, PRKAB2, SIGMAR1, NEK1, ATP2A3, POLR2E, RCN2, TIAL1, DNAJC7, PSMB3, UBD, SFPQ, RPL18A, CEBPZ, CKB, SF3A1, RRBP1,
NOP58, COPE, TOMM70, RFC3, RPLP2, THRAP3, DENND3, HAUS7, KPNA2, PPP1CA, RPS5, POLR2C, CDK3, KRT15, BCAP31, ATG7, MCCC2, CCN1, RPL31, LMAN2, CSE1L, RTN4, TUBGCP2, RPL11, GTF3C2,
PTPN14, CCT3, MDH2, ESYT1, RPS18, SRP72, IGF2BP2, HNRNPF, AMPD1, ANP32A, NUP54, RPS11, NFKB1, DYNC1I2, EP400, ERLIN2, STK10, KPNA4, ARFGEF1, PES1, RRP12, SRPX, MAP3K11, SUCLG1, PSME3,
DNAJB6, HEATR1, MED6, DHX9, ATG3, DKC1, RPS26, VAT1, IMMT, KRT24, CAT, DYNC1H1, SRSF4, FAR1, CLNS1A, TUBG1, CLPX, TUFM, PKM, PRKCI, DARS1, RAF1, RPS10, RPL14, YBX2,
SLC25A1, PRPF6, PGRMC2, RAB2A, SCO2, COPA, PRPF19, CALU, BUB3, RCBTB1, HDAC11, POLR2H, HHIP, DNAJA1, HECTD1, LARS1, COPB1, UNC45A, UNG, FASN, PRPF8, NUMA1, EZR, YME1L1, RUVBL2,
PRMT5, EXOSC10, NUP188, NDUFS3, MED30, PRKAG2, ARL8B, HNRNPK, EFTUD2, CIP2A, CCT4, ASAH1, RPS6KA4, RBBP7, IRS4, RPS14, DNAJB2, ESYT2, H3C2, DHCR7, GFAP, EBNA1BP2, MON2, HNRNPA3, PML,
KRT71, YWHAB, YLPM1, ABCD3, KRT80, SNRPA1, RPL19, EIF3D, SRPRB, DNM2, MED29, EIF3G, PSMC5, RPS6, PSMA2, SLC25A11, NUAK1, EGFR, RUNX1, YWHAZ, PIKFYVE, TIMM50, PCNA, TUBB2A, ULK3,
CCT8, GAR1, TUBA1B, NDUFA10, TFIP11, DGAT2L7P, MED27, GANAB, NIPSNAP1, PABPC1, FOXK2, SYNCRIP, UTP6, ZNF326, ZNF638, RBM15, DCAF1, KRT6B, TMED2, UBR2, EEF2, MRPS22, THOC6, ATR, FBL,
PRDX6, TRMT112, STAG1, DNAJB11, GTF3C1, STK3, GEMIN5, BAZ1B, PSMC4, TELO2, RPS12, IKBKE, TRAFD1, KTN1, AIMP1, RCC2, DDX3X, RPL6, RB1, P4HA1, HSP90AB1, RBMX, RPS6KA1, PPT1, HSPA4,
NUP35, ACSL1, PAXBP1, MED14, HELLS, LRRC59, ANKHD1, UBE3C, DCAF8, PSMD11, HSPA1L, U2SURP, LTV1, HSPA1B, SMC4, SUB1, DNTTIP2, HNRNPCL1, POLR2A, TUBB1, BCR, ALDH1B1, NDUFS1, SRRM2, SSR4,
RPS9, RAB5B, RSL1D1, PSMA4, RAN, PIGK, KLHDC2, B3GNT1, IPO13, MAIP1, LGALS3BP, CHMP2A, WRAP53, YBX3, WDR74, DSP, SARS1, CCT2, NONO, COPS8, COPG2, CIZ1, RTCB, HSPA7, ATP1A1,
PRKAA1, GTF3C3, ABCB7, GIGYF2, NUP133, SNRPB2, RPL21, HSP90AA1, PRKAA2, SF3B1, AGO2, RPS17, EIF4ENIF1, TMLHE, POLR2J, IRAK1, EIF3B, KRT3, PSMC3, PPAN, PELO, EEF1G, MYH11, LONP1, KRT8,
NUP62, GTF3C4, MED28, COX15, MED13L, COPG1, DDOST, YWHAG, GSTP1, UTP4, MED11, SLC3A2, RACK1, PPIA, TTI1, HSPD1, TMPO, TCOF1, RPL37A, PRKACA, PPL, PRDX3, MRPS11, ATAD3A, BEND5,
SACM1L, PHIP, PHB2, MED8, RPS20, POLR2B, HJURP, TMED10, ASS1, PRDX1, BARD1, ALYREF, UQCRC2, MOV10, NR0B2, BDH1, AIMP2, ATP2A2, HDAC2, DDX27, LIMA1, SIN3A, IDH3B, KRT10, KRT13,
RPS7, SFXN4, WDR33, COPS3, LARP4B, HSPB1, UBC, HNRNPH1, RPS8, PSMB4, RBM12B-AS1, DHRS7, PRKAB1, FER, DDX50, HSPA9, NOLC1, ATAD2, ERCC4, VDAC2, POLR1A, MVP, ALDH3A2, RPL10A, FOXK1,
UBL4A, SMARCA5, MAPK8, NUP107, MAP7D1, DDX52, IGF2BP3, RPL7, ANAPC5, RPL23A, PCBP1, PAGR1, CDC23, RPS21, RPS25, SURF4, LSM11, GTF2I, RPS19, EPRS1, RPS15A, PSMD2, RAB11A, RPL38, SAFB,
QARS, AIFM1, IQGAP1, EIF5A2, AASS, KPNB1, TRIM28, CCNC, SNRPE, HAX1, NUP153, SLC25A22, CEPT1, APMAP, HIGD1A, HDAC5, TIA1, FYCO1, BAG4, AGO1, NSUN2, CKAP4, MED12, SEC61A2, MSH6,
MSH3, RPLP1, BAG2, IPO9, ACSL4, SEC16A, DDA1, SF3B2, ACTL6A, ANAPC2, MED4, DDX5, SLC25A6, MRPS34, NCOR1, ATP2B4, DICER1, PTGES2, RBMY1A1, SAFB2, STRAP, RBM34, POLE, NOP2, TOR1AIP1,
PSMB1, MYCBP2, NUP58, TBCD, RNPS1, SRP54, SPAG5, HSP90AB2P, VCP, HSPA4L, RBM15B, HNRNPH3, ATAD3B, ERCC3, YBEY, MED18, NUP88, SUMO2, TMEM160, RPS4X, TFG, GTF2B, MYO1B, CSNK2A2, SEH1L,
KRT78, UBR5, CDK19, RDH13, RPN1, EIF3I, AAK1, SEC22B, YBX1, FANCI, CLINT1, SLC7A5, MYBBP1A, EIF3C, DLAT, GEMIN8, AURKB, NUP160, POLR1C, HNRNPL, MYC, MOGS, SPTBN1, ARHGEF2, HSPH1,
STT3B, EIF5A, KRT2, APP, MCM3, POLR2F, GSN, EXOC4, SNUPN, KRT5, AKAP8, KRT17, BRF2, ECPAS, CHLSN, ANKRD17, DHX15, COPS4, FLNC, MED20, SLX4, MED13, AP2M1, LETM1, BMP2K,
ZMYM2, PSMB5

Set: DDX20
DEAD (Asp-Glu-Ala-Asp) box polypeptide 20. DEAD box proteins, characterized by the conserved motif Asp-Glu-Ala-Asp (DEAD), are putative RNA helicases. They are implicated in a number of cellular processes involving alteration of RNA secondary structure such as translation initiation, nuclear and mitochondrial splicing, and ribosome and spliceosome assembly. Based on their distribution patterns, some members of this family are believed to be involved in embryogenesis, spermatogenesis, and cellular growth and division. This gene encodes a DEAD box protein, which has an ATPase activity and is a component of the survival of motor neurons (SMN) complex. This protein interacts directly with SMN, the spinal muscular atrophy gene product, and may play a catalytic role in the function of the SMN complex on RNPs. [provided by RefSeq, Jul 2008] (NCBI Entrez Gene Database, 11218)
Link: http://www.ncbi.nlm.nih.gov/gene/11218
